# Ulcerative Colitis

Organism: Homo sapiens
Source: DisGeNET, curated associations
Class: Disease or Syndrome

Associated genes (63):
- NOD2 (nucleotide binding oligomerization domain containing 2): score 0.70; CTD; 1 papers
- IL23R (interleukin 23 receptor): score 0.70; CTD, GENOMICS_ENGLAND; 3 papers
- PTPN2 (protein tyrosine phosphatase non-receptor type 2): score 0.68; CTD, GENOMICS_ENGLAND; 1 papers
- CCL20 (C-C motif chemokine ligand 20): score 0.64; CTD; 1 papers
- ICAM1 (intercellular adhesion molecule 1): score 0.60; CTD; 1 papers
- IL1B (interleukin 1 beta): score 0.60; CTD; 4 papers
- TNF (tumor necrosis factor): score 0.60; CTD; 3 papers
- IRF5 (interferon regulatory factor 5): score 0.57; CTD, GENOMICS_ENGLAND; 1 papers
- FCGR2A (Fc gamma receptor IIa): score 0.50; CTD; 2 papers
- HLA-DRB1 (major histocompatibility complex, class II, DR beta 1): score 0.50; CTD; 1 papers
- IL10 (interleukin 10): score 0.50; CTD; 2 papers
- STAT3 (signal transducer and activator of transcription 3): score 0.50; CTD; 2 papers
- TNFSF15 (TNF superfamily member 15): score 0.50; CTD; 1 papers
- MST1 (macrophage stimulating 1): score 0.47; CTD; 2 papers
- IRGM (immunity related GTPase M): score 0.45; CTD; 1 papers
- CARD9 (caspase recruitment domain family member 9): score 0.43; CTD; 1 papers
- IL7R (interleukin 7 receptor): score 0.42; CTD; 1 papers
- CCNY (cyclin Y): score 0.42; CTD; 1 papers
- IL17REL (interleukin 17 receptor E like): score 0.42; CTD; 1 papers
- ADCY7 (adenylate cyclase 7): score 0.41; CTD; 1 papers
- GNA12 (G protein subunit alpha 12): score 0.41; CTD; 1 papers
- PRDM1 (PR/SET domain 1): score 0.40; CTD; 1 papers
- CDH3 (cadherin 3): score 0.40; CTD; 1 papers
- DAP (death associated protein): score 0.40; CTD; 1 papers
- CXCL8 (C-X-C motif chemokine ligand 8): score 0.40; CTD; 2 papers
- IL12B (interleukin 12B): score 0.40; CTD; 3 papers
- MMP9 (matrix metallopeptidase 9): score 0.40; CTD; 1 papers
- MPO (myeloperoxidase): score 0.40; CTD; 3 papers
- ABCB1 (ATP binding cassette subfamily B member 1): score 0.40; GENOMICS_ENGLAND; 0 papers
- GPR65 (G protein-coupled receptor 65): score 0.40; CTD; 1 papers
- MASP2 (MBL associated serine protease 2): score 0.40; CTD; 1 papers
- NKX2-3 (NK2 homeobox 3): score 0.40; CTD; 3 papers
- CDH1 (cadherin 1): score 0.39; CTD; 1 papers
- JAK2 (Janus kinase 2): score 0.39; CTD; 2 papers
- ECM1 (extracellular matrix protein 1): score 0.38; CTD; 1 papers
- HNF4A (hepatocyte nuclear factor 4 alpha): score 0.37; CTD; 1 papers
- RELA (RELA proto-oncogene, NF-kB subunit): score 0.37; CTD; 1 papers
- CCR6 (C-C motif chemokine receptor 6): score 0.35; CTD; 1 papers
- SLC11A1 (solute carrier family 11 member 1): score 0.34; CTD; 1 papers
- ORMDL3 (ORMDL sphingolipid biosynthesis regulator 3): score 0.34; CTD; 1 papers
- SLC26A3 (solute carrier family 26 member 3): score 0.33; CTD; 1 papers
- LAMB1 (laminin subunit beta 1): score 0.33; CTD; 1 papers
- IL10RA (interleukin 10 receptor subunit alpha): score 0.32; GENOMICS_ENGLAND; 1 papers
- IL1R2 (interleukin 1 receptor type 2): score 0.32; CTD; 1 papers
- RIPK2 (receptor interacting serine/threonine kinase 2): score 0.32; CTD; 1 papers
- SPHK1 (sphingosine kinase 1): score 0.32; CTD; 1 papers
- HERC2 (HECT and RLD domain containing E3 ubiquitin protein ligase 2): score 0.32; CTD; 1 papers
- ARPC2 (actin related protein 2/3 complex subunit 2): score 0.32; CTD; 1 papers
- ICOSLG (inducible T cell costimulator ligand): score 0.32; CTD; 1 papers
- CASP3 (caspase 3): score 0.31; CTD; 1 papers
- DEFA5 (defensin alpha 5): score 0.31; CTD; 1 papers
- CXCR2 (C-X-C motif chemokine receptor 2): score 0.31; CTD; 1 papers
- IL10RB (interleukin 10 receptor subunit beta): score 0.31; GENOMICS_ENGLAND; 1 papers
- PSMG1 (proteasome assembly chaperone 1): score 0.31; CTD; 1 papers
- IL18RAP (interleukin 18 receptor accessory protein): score 0.31; CTD; 1 papers
- KIF21B (kinesin family member 21B): score 0.31; CTD; 1 papers
- DEFA6 (defensin alpha 6): score 0.30; CTD; 1 papers
- CXCR1 (C-X-C motif chemokine receptor 1): score 0.30; CTD; 1 papers
- LSP1 (lymphocyte specific protein 1): score 0.30; CTD; 1 papers
- LTF (lactotransferrin): score 0.30; CTD; 1 papers
- VCAM1 (vascular cell adhesion molecule 1): score 0.30; CTD; 1 papers
- IKZF1 (IKAROS family zinc finger 1): score 0.30; CTD; 1 papers
- GHRL (ghrelin and obestatin prepropeptide): score 0.30; CTD; 1 papers

UMLS: C0009324
